GO term: membrane docking
Species: Xenopus tropicalis
Database: Gene Ontology annotations
Description: The initial attachment of a membrane or protein to a target membrane. Docking requires only that the proteins come close enough to interact and adhere.
Identifier: GO:0022406
Parent terms: is a cellular process
Child terms with annotated genes: organelle localization by membrane tethering (2)
Aspect: biological process
Evidence codes: IBA biological aspect of ancestor

Genes annotated directly (1):
- chp1 (calcineurin-like EF-hand protein 1): involved in, IBA

Further genes annotated to more specific terms (2):
atg14, LOC100496743
